Organism: Homo sapiens
Source: miEAA, miRPathDB GO Biological process mature

microRNAs (2):
hsa-miR-448, hsa-miR-153-3p

microRNA set: regulation of dopamine secretion
